# glycoproteinosis

Organism: Homo sapiens
Source: DISEASES (Jensen lab), knowledge channel; confidence from 1 to 5

A mucolipidosis that is characterized by a deficiency of the enzyme alpha-N -acetyl neuraminidase (sialidase).

Genes annotated directly (4):
- GNPTAB (N-acetylglucosamine-1-phosphate transferase subunits alpha and beta): confidence 4, UniProtKB-KW
- GNPTG (N-acetylglucosamine-1-phosphate transferase subunit gamma): confidence 4, UniProtKB-KW
- MCOLN1 (mucolipin TRP cation channel 1): confidence 4, UniProtKB-KW
- NEU1 (neuraminidase 1): confidence 5, MedlinePlus

Further genes annotated to more specific terms (2):
- MYO5B (myosin VB)
- STX3 (syntaxin 3)

Identifier: DOID:3343
Synonyms: cherry red spot myoclonus syndrome; ganglioside sialidase deficiency disease; mucolipidosis type III; pseudo-Hurler disease; pseudo-Hurler diseases; Pseudo Hurler Polydystrophy
Parent terms: is a mucolipidosis; is a carbohydrate metabolic disorder; is a Metabolic Bone Diseases; is a Lysosomal Storage Diseases, Nervous System
Child terms with annotated genes: microvillus inclusion disease (2); mucolipidosis II alpha/beta (1); mucolipidosis III alpha/beta (1); mucolipidosis III gamma (1)
